mel18
Homo sapiens, Harmonizome dataset GeneRIF Biological Term Annotations

Set type: biological term
Association: gene-biological term associations from literature-supported statements describing functions of genes
Measurement: association by literature curation

Genes (15):
AKT1 CDKN2A RNF2 BMI1 WNT1 HSF2 MYC EMD HIF1A PCGF6 NOTCH1 BCOR PCGF2 RANGAP1 UBE2I
